L-methionine (S)-S-oxide reductase activity
Bos taurus, Gene Ontology annotations

Catalysis of the reaction: [thioredoxin]-disulfide + L-methionine + H2O = L-methionine (S)-S-oxide + [thioredoxin]-dithiol.

Identifier: GO:0033744
Synonyms: methionine-S-oxide reductase activity
Parent terms: is a oxidoreductase activity, acting on a sulfur group of donors, disulfide as acceptor
Aspect: molecular function
Evidence codes: EXP inferred from experiment; IBA biological aspect of ancestor; IEA electronic annotation

Genes annotated directly (1):
- MSRA (methionine sulfoxide reductase A): enables, EXP PMID:8700890; IBA; IEA
